GO term: formaldehyde catabolic process
Species: Dictyostelium discoideum
Database: Gene Ontology annotations
Description: The chemical reactions and pathways resulting in the breakdown of formaldehyde (methanal, H2C=O), the simplest aldehyde.
Identifier: GO:0046294
Synonyms: formaldehyde breakdown; formaldehyde catabolism; formaldehyde degradation; methanal catabolic process; methanal catabolism
Parent terms: is a small molecule catabolic process; is a aldehyde catabolic process; is a formaldehyde metabolic process; is a cellular detoxification of aldehyde
Aspect: biological process
Evidence codes: IBA biological aspect of ancestor; IEA electronic annotation; ISS sequence or structural similarity

Genes annotated directly (2):
- adh5 (alcohol dehydrogenase, class 3): involved in, IEA; IBA
- esd (S-formylglutathione hydrolase): acts upstream of or within, ISS | involved in, IEA
